Organism: Caenorhabditis elegans
Source: WormEnrichr library RNAi Phenotypes WormBase 2018
Set type: genes associated with a phenotype

Genes (20):
- cye-1 (G1/S-specific cyclin-E)
- cyp-31A2 (CYtochrome P450 family)
- cyp-31A3 (CYtochrome P450 family)
- cyp-31A5 (CYtochrome P450 family)
- dli-1 (Dynein light intermediate chain)
- hel-1 (Spliceosome RNA helicase DDX39B homolog)
- hmp-2 (Armadillo/beta-catenin-like repeat protein;Beta-catenin-like protein hmp-2)
- ify-1 (Securin-like protein)
- lig-1 (DNA ligase 1)
- mbk-2 (Dual specificity tyrosine-phosphorylation-regulated kinase mbk-2)
- mex-6 (Zinc finger protein mex-6)
- npp-1 (Nucleoporin Nup54 alpha-helical domain-containing protein)
- puf-11 (PUM-HD domain-containing protein)
- puf-3 (PUM-HD domain-containing protein)
- pygl-1 (Alpha-1,4 glucan phosphorylase)
- ran-3 (Regulator of chromosome condensation)
- rfc-3 (Replication factor C subunit 3)
- rfc-4 (Replication factor C subunit 4)
- rnr-2 (Ribonucleoside-diphosphate reductase small chain)
- zyg-11 (Early embryogenesis protein zyg-11)

Set: EMS anterior extension fails early emb WBPhenotype:0001127
